Organism: Mus musculus
Source: Institute of Bioinformatics, Enrichment Map gene sets
Note: members projected from human orthologs

Genes (20):
- Atf3 (activating transcription factor 3)
- Cdk2 (cyclin dependent kinase 2)
- Elk1 (ETS transcription factor ELK1)
- Elk3 (ETS transcription factor ELK3)
- Elk4 (ETS transcription factor ELK4)
- Hes1 (hes family bHLH transcription factor 1)
- Id1 (inhibitor of DNA binding 1, HLH protein)
- Id2 (inhibitor of DNA binding 2)
- Id3 (inhibitor of DNA binding 3)
- Id4 (inhibitor of DNA binding 4)
- Myf5 (myogenic factor 5)
- Myod1 (myogenic differentiation 1)
- Pax5 (paired box 5)
- Psmd4 (proteasome (prosome, macropain) 26S subunit, non-ATPase, 4)
- Rb1 (RB transcriptional corepressor 1)
- Rbl1 (RB transcriptional corepressor like 1)
- Rbl2 (RB transcriptional corepressor like 2)
- Smad3 (SMAD family member 3)
- Tcf3 (transcription factor 3)
- Tcf7l2 (transcription factor 7 like 2, T cell specific, HMG box)

Pathway: ID
